GO term: regulation of sulfur metabolic process
Species: Dictyostelium discoideum
Database: Gene Ontology annotations
Description: Any process that modulates the frequency, rate or extent of the chemical reactions and pathways involving sulfur, the nonmetallic element sulfur or compounds that contain sulfur.
Identifier: GO:0042762
Synonyms: regulation of sulfur metabolism; regulation of sulphur metabolic process; regulation of sulphur metabolism
Parent terms: is a regulation of metabolic process
Regulates: regulates sulfur compound metabolic process
Aspect: biological process
Evidence codes: ISS sequence or structural similarity

Genes annotated directly (1):
- sqrdl (hypothetical protein): acts upstream of or within, ISS
